Organism: Homo sapiens
Source: ChEA3 tissue library, heart
Content: genes co-expressed with the factor in samples of this tissue

Co-expressed genes (300):
AC005154.7, ZC3H18, RAB40B, KHNYN, ASTN2, CPSF2, CEP78, ERCC6L, RRAGC, ZFP30, GPAA1P2, GPR135, DRICH1, RP11-477G18.1, BAK1P1, GPATCH3, IRAK2, ZNF747, NOXA1, NUP43, TRIM11, RWDD2A, GNRHR2, SLC39A9, RXYLT1,
TBL1X, KANSL1L, POLR2H, MRRF, PGAP1, CBX2, SEC23B, CERS4, CSF2RB, NAE1, PRKAG1, TADA2B, RP11-111M22.2, HOMER3, ACAD10, PPP1R15B, KNTC1, CD302, HEATR1, VEPH1, NSMCE1, C2CD3, FCN3, GAPVD1, POLR1A,
PLEKHG2, NPM1P17, TET2, MTCO1P12, SELENOS, MECP2, C19orf44, MTRNR2L3, YLPM1, B3GALT1, PKNOX1, ZNF765, ZNF724, NEK2, MTBP, FAM161A, ELAPOR1, DCDC1, INPP5F, PLEKHD1, RP11-52B19.10, MDS2, RGS8, STAR, FBXO24,
SEC14L6, SGO2, CATSPERG, SLC26A8, OTOA, KLF2P4, SLC27A5, KCNC2, GALR1, KCNJ10, ZNF253, ACTG1P9, NIBAN3, RP11-212P7.1, FAM90A24, CLLU1, PRDM7, ARHGAP8, PCDHA9, MAP3K15, TMEM191C, UPP2, CLCN2, CD101, KB-1980E6.2,
RAET1E, LAX1, IL17RA, GCNT3, ZNF585A, AK7, PRKD3, EVPL, RP11-386I23.1, ACBD7, SPATA21, RP11-820K3.3, ANKRD36BP2, CTD-3105H18.18, RP11-402K9.1, RIMKLBP2, ETF1P2, SCML4, AC083899.1, KCNAB3, TSSK1A, ACER3, APOBEC3G, CFAP74, RP11-270M14.1,
TYW5, AGGF1P3, CHIAP2, CCL28, FAM9B, KCNV2, TTPA, DISP1, SPATA31C1, CPB2, HMGB1P8, RP11-334E6.2, GNG3, USP9YP3, AC007551.2, GFRAL, TP53AIP1, RPL21P135, RP11-1016B18.1, PDILT, KRT18P59, RP11-294C11.8, RP11-160H12.3, RP11-15H7.2, RP11-28O3.1,
SIGLEC21P, OR7D1P, RP11-72M10.8, SHC1P2, AC009518.2, OR14C36, OR11H6, DDX6P2, KRTAP5-5, OPN1MW, RAET1K, DUX4L19, KRT8P11, CKAP2P1, PATE1, KRT76, SLC25A38P1, PPP1R26P2, RP11-98P2.1, GAPDHP20, RPSAP69, RP13-130D24.1, ZNF33CP, ARHGAP42P4, HSP90AA2P,
RP11-586D19.1, RP11-331G2.6, RPSAP5, UGT1A10, AC008686.1, SULT1C4, PKMP5, TNRC18P3, CCDC125, OTOG, RPS11P6, SLC6A11, CD70, FUT3, CACNA1B, SLC9A4, FRMPD2B, C12orf76, UBASH3A, TEX101, C4orf36, RPS6KA5, TDRD12, PNPLA1, AP1S3,
PSG6, KRT15, ADH4, RP3-499B10.3, GCM1, GSDMA, SDR42E1, AP003068.18, ZNF114, ZNF419, CFAP68, CEP41, DYNC2LI1, ZCWPW2, SPC25, ATP10B, KLK10, TRPV4, TENM1, CIROZ, TULP2, ARSK, MZB1, POLN, TSPAN19,
CNBD2, FCGR3B, SWSAP1, MPZL3, DDX25, TGFA, RP11-526A4.1, IL1R2, ANKMY1, RP11-484L7.2, C16orf95, DEF6, MUC20P1, SLC7A14, CFAP46, RNASE10, ABCC2, NTRK3, LRTOMT, ZFR2, IKBKE, CASP8, CEP76, IFT20, SANBR,
MS4A4E, EEF1A1P4, RNF212, TNFRSF9, SLC38A11, MROH8, NOS2P3, SMCR8, RP11-451G4.2, DCAF16, NEIL3, SGK3, MAGIX, GALK2, CAMK1G, DAB1, MPPED1, MAP1LC3C, MMP8, TREM1, ZNF556, ZNF486, P2RX3, VRK2, AMDHD1,
SIGLEC14, AP1G1, PSTPIP1, TYRO3, SLC35E3, ANKRD36B, SLC51A, ARHGEF39, ABC7-42404400C24.1, MUC13, BMP8B, KIF18B, PRELID3A, SLIRP, MFSD2B, DUSP19, GPN2, RP11-345J4.3, ST7L, NFKBIB, CTRL, CXCL16, GSG1, CACNA1A, SLC36A4

Transcription factor: ZNF611 (zinc finger protein 611)
